Set: 15284076-TableE2
Species: Homo sapiens
Database: Harmonizome dataset GeneSigDB Published Gene Signatures
Study: PMID:15284076
Link: http://genesigdb.org/genesigdb/signaturedetail.jsp?signatureId=15284076-TableE2
Set type: PubMedID
Association: gene-PubMedID associations by PubMedID of publication reporting gene signature
Measurement: association by data aggregation

Genes (212):
AARS1, ACAP2, ACKR3, ACP2, ACVRL1, ACY1, ADAM9, AIMP2, AKAP6, ALDH4A1, ANP32A, ANP32B, ANXA11, ARPC2, ARSD, ATP5F1A, ATP5F1C, ATP5F1D, ATP5PF, BECN1, BMP4, CANX, CASP9, CDK4, CLEC2B,
CLPP, CLTA, CLTC, COASY, COMMD1, COMT, COPB2, COPS5, COPS6, COX17, COX5A, COX5B, COX6C, COX7A2, COX7B, COX8A, COXFA4, DAG1, DAP3, DBI, DDX1, DHODH, DLD, DNAJC7, DSTN,
EFNB1, EIF2B5, EIF2S2, EMG1, EP300, ETFA, EXOSC10, FAM50A, FH, FKBP2, GALT, GARS1, GATD3, GCDH, GEM, GNPDA1, GOT2, GPR31, GSS, GYS1, H2AZ1, HAX1, HCAR3, HK1, HNRNPA1,
HNRNPH1, HNRNPH2, HNRNPU, IMPDH2, IQGAP1, IRAK1, ITPK1, KHDRBS1, KIF20B, LAMA2, LBR, LDHB, LRPPRC, MAP4, MCM3, MDH1, ME1, MGAT1, MRPL23, MRPL58, MYLK, MYO1C, NACA, NAP1L1, NDUFS8,
NDUFV2, NEDD8, NELFE, NMT1, NR2C1, NR2F2, NUP88, PBXIP1, PDAP1, PDHA1, PDHB, PEPD, PGC, PLAAT3, PMPCA, POLD2, POLG, PON2, PPP1R10, PPT2, PRDM2, PRDX3, PSMA1, PSMA5, PSMB2,
PSMB3, PSMB4, PSMB7, PSMC1, PSMC3, PSMC5, PSMD1, PSMD4, PTDSS1, PTGS2, PTPRJ, PWP1, QSOX1, RAB3GAP1, RABEPK, RABGGTB, RAD23A, RARS1, RB1, RGP1, RHOA, RIDA, RO60, RPL23, RPL35A,
RPL7, RPS24, RPS25, RPS27A, RPS6, RPS6KA2, SAP18, SARS1, SDHA, SDHC, SEPHS2, SET, SF3B3, SLC18A2, SLC25A10, SLC25A5, SLC25A6, SLC39A7, SMARCD2, SMS, SNORA62, SNORD58C, SNRPB2, SOD1, SPARC,
SPARCL1, SRP9, SSBP1, SSRP1, STAB1, SUMO1, SURF1, TAF15, TAF9, TALDO1, TBCB, TCEAL1, TCF4, TCOF1, TERF1, TGFB2, THRA, TM9SF4, TMEM106A, TMEM97, TMOD1, TMPO, TOMM20, TRIB1, TUBG1,
TXN, UMPS, UQCRB, UQCRC1, USP13, USP5, VBP1, VDR, XRCC6, YBX1, YIF1A, ZNF117
